# congenital disorder of glycosylation Iy

Organism: Rattus norvegicus
Source: Rat Genome Database disease ontology annotations
Evidence codes: ISO sequence orthology

A congenital disorder of glycosylation I that is characterized by neurologic abnormalities (global developmental delay in language, social skills and fine and gross motor development, intellectual disability, hypotonia, microcephaly, seizures/epilepsy), facial dysmorphism (deep set eyes, large ears, hypoplastic vermillion of upper lip, large mouth with widely spaced teeth), feeding problems often due to chewing difficulties and aversion to food with certain textures, failure to thrive, gastrointestinal abnormalities (reflux or vomiting) and strabismus and has material basis in hemizygous mutation in the SSR4 gene on chromosome Xq28.

Genes annotated directly (1):
- Ssr4 (signal sequence receptor subunit 4): ISO from OMIM; ISO from ClinVar PMID:24218363

Identifier: DOID:0080574
Synonyms: CDG1Y; CDG IY; CDGIy; congenital disorder of glycosylation 1y; congenital disorder of glycosylation type 1Y; congenital disorder of glycosylation, type Iy
Parent terms: is a congenital disorder of glycosylation type I; is a X-linked recessive disease
